# Symport

Organism: Homo sapiens
Source: Human Protein Atlas

Genes (117):
- CTNS (cystinosin, lysosomal cystine transporter)
- MFSD2A (MFSD2 lysolipid transporter A, lysophospholipid)
- SLC10A1 (solute carrier family 10 member 1)
- SLC10A2 (solute carrier family 10 member 2)
- SLC10A3 (solute carrier family 10 member 3)
- SLC10A4 (solute carrier family 10 member 4)
- SLC10A5 (solute carrier family 10 member 5)
- SLC10A6 (solute carrier family 10 member 6)
- SLC10A7 (solute carrier family 10 member 7)
- SLC11A2 (solute carrier family 11 member 2)
- SLC12A1 (solute carrier family 12 member 1)
- SLC12A2 (solute carrier family 12 member 2)
- SLC12A3 (solute carrier family 12 member 3)
- SLC12A4 (solute carrier family 12 member 4)
- SLC12A5 (solute carrier family 12 member 5)
- SLC12A6 (solute carrier family 12 member 6)
- SLC12A7 (solute carrier family 12 member 7)
- SLC12A8 (solute carrier family 12 member 8)
- SLC13A1 (solute carrier family 13 member 1)
- SLC13A2 (solute carrier family 13 member 2)
- SLC13A3 (solute carrier family 13 member 3)
- SLC13A4 (solute carrier family 13 member 4)
- SLC13A5 (solute carrier family 13 member 5)
- SLC15A1 (solute carrier family 15 member 1)
- SLC15A2 (solute carrier family 15 member 2)
- SLC15A3 (solute carrier family 15 member 3)
- SLC15A4 (solute carrier family 15 member 4)
- SLC15A5 (solute carrier family 15 member 5)
- SLC16A1 (solute carrier family 16 member 1)
- SLC16A13 (solute carrier family 16 member 13)
- SLC16A14 (solute carrier family 16 member 14)
- SLC16A3 (solute carrier family 16 member 3)
- SLC16A4 (solute carrier family 16 member 4)
- SLC16A5 (solute carrier family 16 member 5)
- SLC16A7 (solute carrier family 16 member 7)
- SLC16A8 (solute carrier family 16 member 8)
- SLC16A9 (solute carrier family 16 member 9)
- SLC17A1 (solute carrier family 17 member 1)
- SLC17A2 (solute carrier family 17 member 2)
- SLC17A3 (solute carrier family 17 member 3)
- SLC17A4 (solute carrier family 17 member 4)
- SLC17A5 (solute carrier family 17 member 5)
- SLC17A6 (solute carrier family 17 member 6)
- SLC17A7 (solute carrier family 17 member 7)
- SLC17A8 (solute carrier family 17 member 8)
- SLC1A1 (solute carrier family 1 member 1)
- SLC1A2 (solute carrier family 1 member 2)
- SLC1A3 (solute carrier family 1 member 3)
- SLC1A4 (solute carrier family 1 member 4)
- SLC1A5 (solute carrier family 1 member 5)
- SLC1A6 (solute carrier family 1 member 6)
- SLC1A7 (solute carrier family 1 member 7)
- SLC20A1 (solute carrier family 20 member 1)
- SLC20A2 (solute carrier family 20 member 2)
- SLC22A4 (solute carrier family 22 member 4)
- SLC22A5 (solute carrier family 22 member 5)
- SLC23A1 (solute carrier family 23 member 1)
- SLC23A2 (solute carrier family 23 member 2)
- SLC24A1 (solute carrier family 24 member 1)
- SLC24A2 (solute carrier family 24 member 2)
- SLC24A3 (solute carrier family 24 member 3)
- SLC24A4 (solute carrier family 24 member 4)
- SLC24A5 (solute carrier family 24 member 5)
- SLC25A18 (solute carrier family 25 member 18)
- SLC25A22 (solute carrier family 25 member 22)
- SLC25A3 (solute carrier family 25 member 3)
- SLC28A1 (solute carrier family 28 member 1)
- SLC28A3 (solute carrier family 28 member 3)
- SLC34A1 (solute carrier family 34 member 1)
- SLC34A2 (solute carrier family 34 member 2)
- SLC34A3 (solute carrier family 34 member 3)
- SLC36A1 (solute carrier family 36 member 1)
- SLC36A4 (solute carrier family 36 member 4)
- SLC38A1 (solute carrier family 38 member 1)
- SLC38A2 (solute carrier family 38 member 2)
- SLC38A3 (solute carrier family 38 member 3)
- SLC38A4 (solute carrier family 38 member 4)
- SLC39A8 (solute carrier family 39 member 8)
- SLC45A1 (solute carrier family 45 member 1)
- SLC45A2 (solute carrier family 45 member 2)
- SLC45A3 (solute carrier family 45 member 3)
- SLC45A4 (solute carrier family 45 member 4)
- SLC46A1 (solute carrier family 46 member 1)
- SLC46A3 (solute carrier family 46 member 3)
- SLC4A10 (solute carrier family 4 member 10)
- SLC4A11 (solute carrier family 4 member 11)
- SLC4A4 (solute carrier family 4 member 4)
- SLC4A7 (solute carrier family 4 member 7)
- SLC5A1 (solute carrier family 5 member 1)
- SLC5A11 (solute carrier family 5 member 11)
- SLC5A12 (solute carrier family 5 member 12)
- SLC5A2 (solute carrier family 5 member 2)
- SLC5A3 (solute carrier family 5 member 3)
- SLC5A5 (solute carrier family 5 member 5)
- SLC5A6 (solute carrier family 5 member 6)
- SLC5A7 (solute carrier family 5 member 7)
- SLC5A8 (solute carrier family 5 member 8)
- SLC5A9 (solute carrier family 5 member 9)
- SLC60A2 (solute carrier family 60 member 2)
- SLC6A1 (solute carrier family 6 member 1)
- SLC6A11 (solute carrier family 6 member 11)
- SLC6A12 (solute carrier family 6 member 12)
- SLC6A13 (solute carrier family 6 member 13)
- SLC6A14 (solute carrier family 6 member 14)
- SLC6A15 (solute carrier family 6 member 15)
- SLC6A16 (solute carrier family 6 member 16)
- SLC6A17 (solute carrier family 6 member 17)
- SLC6A18 (solute carrier family 6 member 18)
- SLC6A19 (solute carrier family 6 member 19)
- SLC6A2 (solute carrier family 6 member 2)
- SLC6A20 (solute carrier family 6 member 20)
- SLC6A3 (solute carrier family 6 member 3)
- SLC6A5 (solute carrier family 6 member 5)
- SLC6A6 (solute carrier family 6 member 6)
- SLC6A7 (solute carrier family 6 member 7)
- SLC6A8 (solute carrier family 6 member 8)
- SLC6A9 (solute carrier family 6 member 9)
